GO term: neurotransmitter receptor transport
Species: Homo sapiens
Database: Gene Ontology annotations
Description: The directed movement of neurotransmitter receptors.
Identifier: GO:0099637
Parent terms: is a protein transport; is a protein-containing complex localization
Child terms with annotated genes: neurotransmitter receptor transport to plasma membrane (11); neurotransmitter receptor transport, postsynaptic endosome to lysosome (1); neurotransmitter receptor cycle (4); anterograde axonal transport of neurotransmitter receptor complex (1)
Aspect: biological process
Evidence codes: TAS traceable author statement

Genes annotated directly (1):
- HIP1 (huntingtin interacting protein 1): involved in, TAS (has input AMPA glutamate receptor complex) PMID:20074057

Further genes annotated to more specific terms (16):
AKAP5, NSG1, NETO1, STX3, CALY, SACM1L, EXOC4, GRIP2, NSG2, AP3D1, LRRC7, RAB8A, RAB11A, SCRIB, VPS35, GRIP1
